# hyalurononglucosaminidase activity (GO:0004415)

Organism: Homo sapiens
Source: miEAA, GO Annotations indirect mature

microRNAs (135):
hsa-let-7b-5p hsa-let-7d-5p hsa-miR-1202 hsa-miR-124-3p hsa-miR-125b-5p hsa-miR-1272 hsa-miR-1273h-3p hsa-miR-1297 hsa-miR-130a-3p hsa-miR-130b-3p hsa-miR-1322 hsa-miR-138-1-3p hsa-miR-141-5p hsa-miR-16-5p hsa-miR-17-5p hsa-miR-1827 hsa-miR-186-5p hsa-miR-187-5p hsa-miR-188-5p hsa-miR-18a-5p hsa-miR-18b-5p hsa-miR-192-5p hsa-miR-196a-5p hsa-miR-198 hsa-miR-19a-3p
hsa-miR-19b-3p hsa-miR-21-5p hsa-miR-2113 hsa-miR-215-5p hsa-miR-216a-5p hsa-miR-219a-1-3p hsa-miR-221-3p hsa-miR-222-3p hsa-miR-25-3p hsa-miR-2682-5p hsa-miR-26a-5p hsa-miR-26b-5p hsa-miR-27a-3p hsa-miR-27b-3p hsa-miR-2861 hsa-miR-301a-3p hsa-miR-301b-3p hsa-miR-302a-5p hsa-miR-302b-5p hsa-miR-302d-5p hsa-miR-30a-3p hsa-miR-30c-5p hsa-miR-3133 hsa-miR-3155a hsa-miR-3155b
hsa-miR-3160-3p hsa-miR-3164 hsa-miR-3166 hsa-miR-3194-5p hsa-miR-32-3p hsa-miR-331-3p hsa-miR-338-5p hsa-miR-34a-5p hsa-miR-34b-5p hsa-miR-34c-5p hsa-miR-3609 hsa-miR-3666 hsa-miR-3682-5p hsa-miR-3691-3p hsa-miR-3909 hsa-miR-3972 hsa-miR-4295 hsa-miR-4465 hsa-miR-4487 hsa-miR-449a hsa-miR-449b-5p hsa-miR-449c-5p hsa-miR-4509 hsa-miR-4514 hsa-miR-454-3p
hsa-miR-4645-5p hsa-miR-4673 hsa-miR-4682 hsa-miR-4691-3p hsa-miR-4692 hsa-miR-4696 hsa-miR-4714-3p hsa-miR-4715-3p hsa-miR-4735-3p hsa-miR-4742-5p hsa-miR-4744 hsa-miR-4761-3p hsa-miR-4761-5p hsa-miR-4762-5p hsa-miR-4771 hsa-miR-484 hsa-miR-495-3p hsa-miR-499b-5p hsa-miR-515-5p hsa-miR-5197-3p hsa-miR-519a-3p hsa-miR-519b-3p hsa-miR-519c-3p hsa-miR-519d-5p hsa-miR-519e-5p
hsa-miR-520f-5p hsa-miR-548ah-5p hsa-miR-548as-3p hsa-miR-548az-5p hsa-miR-548t-5p hsa-miR-548u hsa-miR-548v hsa-miR-551a hsa-miR-551b-3p hsa-miR-556-5p hsa-miR-558 hsa-miR-5580-3p hsa-miR-5587-5p hsa-miR-5589-3p hsa-miR-5688 hsa-miR-5695 hsa-miR-5697 hsa-miR-570-3p hsa-miR-571 hsa-miR-585-5p hsa-miR-603 hsa-miR-6131 hsa-miR-617 hsa-miR-6759-3p hsa-miR-6820-3p
hsa-miR-6852-3p hsa-miR-6882-5p hsa-miR-7-1-3p hsa-miR-7-2-3p hsa-miR-7152-3p hsa-miR-7161-5p hsa-miR-8485 hsa-miR-873-5p hsa-miR-942-5p hsa-miR-98-5p
